# ubiquitin-protein transferase activator activity

Organism: Mus musculus
Source: Gene Ontology annotations
Aspect: molecular function
Evidence codes: IDA direct assay; IEA electronic annotation; ISO sequence orthology; ISS sequence or structural similarity

Binds to and increases the activity of a ubiquitin-protein transferase.

Genes annotated directly (9):
- Fbxw7 (F-box and WD-40 domain protein 7): enables, ISS; ISO
- Cbx8 (chromobox 8): enables, IDA PMID:16359901
- Fzr1 (fizzy and cell division cycle 20 related 1): enables, IEA
- Bmi1 (Bmi1 proto-oncogene, polycomb ring finger): enables, IDA (has input Rnf2) PMID:16359901
- Cdc20 (cell division cycle 20): enables, IEA
- Cdc20b (cell division cycle 20B): enables, IEA
- Ring1 (ring finger protein 1): enables, IDA (has input Rnf2) PMID:16359901
- Ube2l3 (ubiquitin-conjugating enzyme E2L 3): enables, ISO
- Ube2n (ubiquitin-conjugating enzyme E2N): enables, ISS; IEA; ISO

Shown not to apply (1):
- Pcgf2 (polycomb group ring finger 2): enables, IDA PMID:16359901

Further genes annotated to more specific terms (10):
Btrc Pin1rt1 Skp1 Pex12 Pten Trib3 Entrep1 Cdkn1b Pin1 Rbck1

Identifier: GO:0097027
Parent terms: is a enzyme activator activity; is a ubiquitin-protein transferase regulator activity
Child terms with annotated genes: ubiquitin ligase activator activity (13)
